presumptive diencephalon
Danio rerio, FishEnrichr library Anatomy GeneRIF

Set type: genes linked to the term through PubMed papers that mention both

Genes (9):
otpb, dbx1b, cyp26b1, wls, znf703, sfrp1a, znf503, wnt8b, fzd8a
